Organism: Canis lupus familiaris
Source: Gene Ontology annotations
Aspect: molecular function
Evidence codes: IEA electronic annotation

Genes annotated directly (3):
- HSD17B6 (hydroxysteroid 17-beta dehydrogenase 6): enables, IEA
- SRD5A2 (steroid 5 alpha-reductase 2): enables, IEA
- HSD17B1 (hydroxysteroid 17-beta dehydrogenase 1): enables, IEA

GO term: testosterone dehydrogenase (NADP+) activity
Catalysis of the reaction: NADP+ + testosterone = NADPH + H+ + androst-4-ene-3,17-dione.
Identifier: GO:0047045
Parent terms: is a 17-beta-hydroxysteroid dehydrogenase (NADP+) activity
